PHLDA2 (Homo sapiens): relations recorded in curated interaction databases

PHLDA2 interacts with ELK1 (IntAct/BioGRID) [PMID 31980649]; FCHO1 (IntAct/BioGRID) [PMID 32296183]; MEN1 (BioGRID) [PMID 23508102, 35850772]; NPC1 (BioGRID) [PMID 33144569]; OTUB2 (IntAct/BioGRID) [PMID 32296183]; RANBP9 (BioGRID) [PMID 28032865]; SRC (BioGRID) [PMID 28032865]; SSX2 (IntAct/BioGRID) [PMID 32296183]; SSX2B (IntAct/BioGRID) [PMID 32296183]; SUCO (IntAct/BioGRID) [PMID 26496610].